GO term: poly(A) RNA polymerase activity
Species: Xenopus tropicalis
Database: Gene Ontology annotations
Description: Catalysis of the reaction: ATP + RNA(n) = diphosphate + RNA(n)-3'-adenine ribonucleotide. The primer may be an RNA or DNA fragment, or oligo(A) bearing a 3'-OH terminal group.
Identifier: GO:1990817
Synonyms: polynucleotide adenylyltransferase activity; RNA adenylating enzyme; RNA adenyltransferase activity; RNA adenylyltransferase activity
Parent terms: is a adenylyltransferase activity
Aspect: molecular function
Evidence codes: IBA biological aspect of ancestor; IEA electronic annotation; ISS sequence or structural similarity

Genes annotated directly (4):
- tent5b (terminal nucleotidyltransferase 5B): enables, IEA; ISS; IBA
- tent2 (terminal nucleotidyltransferase 2): enables, IEA; ISS; IBA
- tent5a (terminal nucleotidyltransferase 5A): enables, IEA
- mtpap (mitochondrial poly(A) polymerase): enables, IBA

Genes annotated directly: enables, IEA; IBA (5):
papola, papolg, tent4b, tent5c, tent5d
